# N-box binding

Organism: Rattus norvegicus
Source: Gene Ontology annotations
Aspect: molecular function
Evidence codes: IBA biological aspect of ancestor; IDA direct assay; IEA electronic annotation; ISO sequence orthology; ISS sequence or structural similarity

Binding to an N-box, a DNA motif with the consensus sequence CACNAG that is found in the promoters of genes expressed preferentially at synapses.

Genes annotated directly (1):
- Hes1 (hes family bHLH transcription factor 1): enables, IDA PMID:22302822; ISS (has input UniProtKB:P35428); IBA; IEA; 1 more

Identifier: GO:0071820
Synonyms: N box binding; N-box promoter binding
Parent terms: is a RNA polymerase II cis-regulatory region sequence-specific DNA binding
